GO term: D-ribulokinase activity
Species: Danio rerio
Database: Gene Ontology annotations
Description: Catalysis of the reaction: ATP + D-ribulose = ADP + D-ribulose 5-phosphate.
Identifier: GO:0019150
Parent terms: is a phosphotransferase activity, alcohol group as acceptor; is a carbohydrate kinase activity
Aspect: molecular function
Evidence codes: IBA biological aspect of ancestor

Genes annotated directly (1):
- fggy (FGGY carbohydrate kinase domain containing): enables, IBA
